Organism: Homo sapiens
Source: Harmonizome dataset PFOCR Pathway Figure Associations 2024
Set type: pathway
Association: protein-pathway associations extracted from figures in published literature
Measurement: association by literature curation

Genes (7):
SUFU SMAD5 IHH STK36 BMP2 SMAD1 SMO

Gene set: PMC10889827__F3
Ihh signaling plays a critical role in periosteal bone biology and shows complex interaction with other molecules (Pathway Figure Optical Character Recognition, )
Study: PMC10889827
Link: https://pfocr.wikipathways.org/figures/PMC10889827__F3.html
